TIAL1 HepG2
Homo sapiens, ENCODE eCLIP, as collected in the RBP Gene Set Collection v1.0

Content: genes whose RNA carries reproducible eCLIP peaks of the protein in the named cell line

Bound RNAs (1258):
TUBGCP2, TMEM106A, UBR4, RTEL1, TIMM23B, EPC2, RNASE4, RETREG3, SLC17A9, ACSL5, MIA2, SREBF2, RCC1, MLEC, STT3A, EPS15L1, RRBP1, BAZ2A, APOB, SLC25A13, NBR2, GPATCH8, SEL1L, POFUT4, PDK1,
TTC21B, SPOPL-DT, HS1BP3, PSMD11, MAGI1, QKI, RCN2, SUN1, ZNF644, MAP3K2, DEPDC1B, AKIRIN1, C5, PCBP2, ZCCHC14, APH1A, SLC16A3, MATR3, HMGCS1, NAE1, ATAD2, MIDN, LAMP1, ITGA2, CTCF,
TTYH3, HSPE1-MOB4, MANF, IGF1R, ATP6V0B, AXIN2, PSME2, NIPBL, UBE2N, PGK1, SYPL1, ANAPC5, LRCH3, DUSP9, ACLY, ETV5, C2orf42, CPSF3, MAPK8IP3, PRPF6, SRSF4, TPTEP2, CRIM1, SAT1, NACC2,
SNRPN, BST2, VMP1, RARS1, OGT, SLC35D2, CPNE1, CD164, SQLE, CPE, TNS1, UBR5, BRD2, P4HB, SAP18, QSOX2, ATP13A3, HPCAL1, ELL2, DDX17, SUMO2, AP3S1, SNORD19, APBB2, TMF1,
TXLNGY, AGFG1, ATF2, NOP56, NORAD, OXA1L, SMG1, TAF1D, Y_RNA, TLE5, SCML1, TMED4, NRIP1, IER3, ALB, GPC3, SLC38A2, NSUN2, UBAP2L, SRSF9, HSD17B7P2, FBXO31, PRDM16, KDM5B, EIF2AK1,
NDUFS4, PLS3, PARP1, SAR1A, NT5C2, CLK3, CCNL2, ARL6IP1, SLC1A2, RNMT, PERP, CHD1L, MCL1, NDUFA10, ZFAS1, HDLBP, ERRFI1, JMJD1C, LGR5, RNF149, TFPI, DCAF7, ATG4B, RHEX, ACOX1,
SHMT2, SEC24A, HNRNPF, RNF216, ACIN1, MAN1A1, AKAP8L, MIR7705, ADAM9, FNDC3B, SF1, FZD5, SRRM2, DDOST, GNPAT, PVT1, NEDD9, SLC47A1, NUMA1, SLC5A9, SLC35F5, CDH2, CLASRP, SERPINA6, MINPP1,
DHRS2, F2, RPSA, TOP1, CTSC, DHCR7, TMED9, LARP4B, EIF4G2, AGPAT3, FGA, ASXL1, NARS2, KANK1, PIGQ, SON, EIF3H, PFN2, APOH, CRYZ, MACF1, NUP153, LBR, SLC22A23, AJUBA,
MIR193BHG, MTHFD1L, AGPAT1, MMP15, EPAS1, PTCHD4, LYZ, RBX1, EIF1, LENG8, ASPH, FNBP4, SLC66A2, FN3KRP, PPIL4, SF3B1, GTF2IRD1, CDRT4, H2AZ2, ERGIC1, TCF7L2, LSM14A, AHCYL1, WNK1, ITIH2,
TVP23C-CDRT4, TCEA3, TRIM71, SCAF4, SLC2A9, CREBBP, SPOPL, VAV2, RORA, RREB1, MAP3K4, PAK2, EIF4A1, PTPN3, NELFCD, CYB5A, CALM3, RBBP4, GLS, GPT2, MBIP, HNRNPD, SLC30A1, RNASET2, RPN2,
ERBB2, BSG, ATF7IP2, NEDD4L, NCBP3, SPECC1L-ADORA2A, KDELR1, ZNF721, HERPUD1, LINC01355, AK2, ARPC2, SERPINA1, CD99, FUS, ARID1A, CUX1, STARD3, SHANK2, FTL, LMO7, PPP5C, HNRNPA1, SLC39A7, BRD1,
B4GALT5, DHCR24, OCIAD1, FHIP1B, HDAC6, BPNT2, ENC1, AHSG, GAS5, IKBKB, DIS3L, GABARAPL2, ARF5, CPSF7, TGFBR2, EML4, TBL1XR1, TM9SF2, PMS1, ADORA2A, COPA, LDLR, ATP1B1, RMND1, RAP2B,
ANKUB1, CTTN, BBC3, ASPSCR1, PPM1H, SYNJ2, FREM1, HGD, BRAF, RAB1A, PHF14, ADGRG6, DENND4A, TYW5, TMBIM6, ATP6V0C, CKAP4, SEPTIN2, MBNL3, MTTP, TBP, TXNDC5, SLC9D1, ANKRD36, ELP1,
ZMIZ1, TXNRD1, PMM2, CHST15, TBC1D4, DBI, SUMO1, KIZ, TNFRSF19, IL32, ZNF436-AS1, SNTB1, HMGA2, MTA1, TMCO1, LIN7C, CLASP1, DDX21, H3-3B, CDK19, SRSF11, RHOA, ECE1, LINC00511, CFL1,
NUP160, COLGALT1, ATP2A2, XBP1, PHLDA1, TRIM27, CDKN1B, NCBP1, F11, MORF4L1, MYDGF, B4GAT1, PRDX3, ZMYND8, EZH2, SLC39A14, PEG3, TRRAP, LSR, CHD6, PTCD3, GID8, RPS29, SELENOP, RPL27A,
RANBP1, MEAF6, YBX1, ZGPAT, TUBB1, HSD17B4, DYNC1LI2, C2orf72, NCOA4, PDIA4, ERF, ELP2, ADAR, SNURF, GOLGA2, SEC23A, STX16-NPEPL1, CSTF3, ZNF207, FANCL, DRC4, TAPBP, EPHB4, SRF, TSPEAR-AS1,
PYCR1, MTMR12, ERG28, PCSK9, EPDR1, ERLEC1, FKBP14, INPP5A, LEAP2, ZNF3, PURPL, PSME4, PDF, ATP6V1G1, APOC2, ARF1, PNISR, STK24, COL27A1, METTL21A, NFKBIZ, ELF1, LIN54, TULP4, PDXP,
ENO1, SLC39A5, CHD4, THRAP3, DLC1, ATF6B, ABCB6, PCK1, TTC28, YARS1, PRPF38B, RBM39, ZNF638, SCMH1, CCDC47, SERPIND1, MAGED1, ZNF189, CDC50A, CENPV, OSBPL9, RNF128, PNN, DPYSL2, PCBP1,
MXD3, PJA2, DPF2, HNRNPA0, CALM2, HSD17B11, SSBP3, DDX5, ZFR, HELLS, SLC39A10, KHSRP, ZDHHC9, SEC11A, SYN3, IFRD1, SMPD4BP, RACK1, FLVCR1, RPL37A, PTMA, SELENOI, ARFRP1, LAMP2, SLC7A5,
MGST2, CNNM2, THBS1, NIFK, DSCAML1, UICLM, BIRC2, PUM1, SERPINE1, ETS2, ZNF512, RENO1, LNPEP, FAM204A, SHLD2, ATP9A, ACACA, ITGA1, PPP3R1, AFP, MIR34AHG, SDC4, SLC17A2, APP, ZC3H11A,
CDK12, BLTP2, HNF4A, ZDHHC17, RPL11, CCNI, ENTR1, SNRNP70, PPP1CA, TRAF4, KMT2C, POLR3E, FGB, CCAR1, ARIH2, HAPSTR1, CLIC1, ILF3, PABPC1L, KPNA4, TERF2, ZFC3H1, SMARCA1, LUC7L, ZBTB20,
ARHGEF16, TMCC1, CSNK1A1, TMEM184B, SOCS1, PTTG1IP, CDV3, ANKRD10, RILPL1, GSR, ALCAM, APOL2, MIR130AHG, TTI1, LSS, PTRH2, NUP210, C5orf15, GK, TM2D1, PECR, IPO5, TMEM59, ABCC1, ACSL4,
TBL1X, EIF4H, PCBP1-AS1, MRGBP, RMND5A, SPTAN1, TNFRSF1A, UBE2K, CASC19, RBBP6, MALAT1, MATN3, STX16, PTPN4, SURF4, RPS6KA3, DTNA, CEP170B, GLUD1, ALDH3A2, ACSS2, TAFA5, VHL, TMEM161B-DT, MACROD1,
AZIN1, DARS1, CARS2, BORCS7-ASMT, PTBP1, SLC3A2, IQSEC1, RNF43, KMT2E-AS1, RTEL1-TNFRSF6B, IARS1, ABCA1, EFNA2, FOXN3, WDR59, LRP5, IRF9, SH3PXD2A, MSH5-SAPCD1, LMAN2, WDR45B, WDR45, NUP35, TMEM230, GREB1,
GDF15, FRK, WDR4, SLC23A2, WSB1, TIMP3, SLC2A1, IGFBP1, ODC1, ARHGEF10L, TIMM44, ZFAND5, DAZAP1, LRMDA, APLP2, CDS2, U2SURP, AP2A1, SNHG16, NOC3L, PCYT2, EFNA1, LINC02631, ORMDL1, UBE2A,
RAB24, DSP, DDX42, ORC4, RTN4, RFX3, GCKR, ENTPD6, CAPZA1, ITIH3, MAGI3, SPPL2B, FGG, OLA1, HSPD1, P2RY8, RSRP1, FMO5, BLOC1S5-TXNDC5, COG8, OGA, ARHGAP18, SRP54-AS1, SCARNA2, MMD,
GANAB, ZFHX3, CRTC1, SNRPD3, SCN9A, CNN2, FANCA, RALGAPA1, UTRN, ATL2, EHBP1, FSCN3, STK35, PRDX1, OSBP, CCL20, SPCS1, ACTR2, ARGLU1, FASTKD2, SLC16A1, KIF5B, ALDH18A1, AFF4, PROX1,
SOX9, PUS10, DHRS3, MARCKS, TACC1, RXRA, EIF4A2, MLLT10, EIF5A, USP14, INSIG2, GLB1, MEX3D, HSP90B1, ERBB3, SMARCD2, ALYREF, EPB41L2, TOB1, IL1R1, MYL12B, PRTG, CABIN1, GABRE, PRELID2,
ZFPM1, FARP1, ACTN1, RERE, PELO, TCERG1, ETV4, TMEM98, IRF2BP2, CALR, ACTN4, PTPRF, ANP32A, TLE3, CXCL16, BNIP3, DCDC2, TCF25, WASL, SLC20A1, ZNF317, TM4SF1, TMEM181, MDM4, CNBP,
JUND, POLR2K, AAMP, LPCAT1, ACSL3, ORC2, GLUL, SERGEF, TM9SF4, UBR3, GAK, GRB7, NCOR1, SORL1, RABGGTB, SORBS1, PRKAR1A, B4GALT1, LINC01089, FDFT1, SERINC1, AFDN, HNRNPDL, CPB2, RASSF4,
HYOU1, ITPA, UBXN4, SLC7A1, YWHAZ, HNRNPK, ZFP36L1, SRP54, CD46, MARCHF6, MYL6, FXYD2, ZNF12, PDPK1, UBL5, FAM13A, APOC4-APOC2, CXADR, FADS1, DDX3Y, DAP, TIAL1, G2E3, ATP5F1B, SPCS3,
DUSP6, MDM2, MTSS2, PCID2, LMAN1, MED15, GGA2, NPC1, MED13, CDK6, SERPINF1, PHKA2, HSPG2, DKK1, DNAJB9, HEPACAM, APOLD1, SCFD1, CPT1A, CBX3, GAS2, GRK2, ASGR2, EDC4, PDZD8,
HNRNPA3, TTR, YAP1, NUCLEOLIN, AGT, CCNL1, RPL37, PUM2, HNMT, PCMTD2, CHD9, HDAC4, HNRNPR, SEC61A1, MAT2A, ACP1, LRRC3, MYADM, TNFRSF21, GNPNAT1, CADM1, LAPTM4A, SREK1, CTDSPL, GRAMD1A,
ENPP1, TPM4, GLG1, SMOC1, RPRD1A, LINC00513, SEC31A, AHSA2P, MARK3, SSB, CCDC93, ATRN, PDIA6, RHOB, IGF2R, ERH, ELOVL6, ABCA7, APOM, RPL10, PEG10, PHF10, DMTF1, MSH5, EXOC3L4,
RPLP0, PRKACA, HS3ST3B1, MAZ, FRAS1, FGL1, RPS3A, JPT1, SLC13A5, RASGRF2, PDIA3, CDK8, PDE8A, A2M, HNRNPL, POLDIP3, RPRD1B, TMEM39A, NAP1L1, MBNL2, LINC00963, P4HA1, BORCS7, RPL5, TVP23C,
FLNB, HSPE1, KDM7A, PSMD6, ACTG1, SPRED2, CERS4, DIDO1, C19orf48P, SRSF5, PTPRK, SPAG9, MBNL1, HNRNPH1, SBF1, CLMN, SLC12A4, LIPA, SRSF2, RAB22A, TPCN2, KCNIP2, PRRC2A, SHPK, PSPC1,
ARF6, TGFBR3, SMAD5, LUC7L3, TSC1, PLCB1, KPNB1, DLST, AGAP1, YIPF2, PRNP, DDX18, FKBP1A, TPTEP2-CSNK1E, RBM3, RNF115, HIF1AN, NONO, TIA1, CFI, TJP2, HAL, TMT1A, RPAIN, CPSF6,
UQCC1, SRPK1, CANT1, SSUH2, SLC5A6, B2M, G3BP1, XPO1, SERF2, CANX, CFL2, EPHA2, SDC2, PPP3CB, HNRNPA2B1, LAPTM4B, MAP4K5, MAN2C1, PABPC1, TGOLN2, YLPM1, MYC, SERPINH1, UTP4, NSD3,
SNX3, CSE1L, TPM1, HECTD1, MPC1, RPS24, CCND1, HUWE1, MAPK6, HK2, AUP1, SHTN1, PLAGL2, AGRN, RNH1, ST13, TF, BPIFB2, ELOF1, HLF, PABIR2, MAPK1, MSL2, MIRLET7A1HG, ANKRD11,
HSPA9, FMNL2, ETNK1, UBE2I, LRRC41, PSAT1, H1-10, ASGR1, TRPV1, IGF2BP2, ZBTB48, RPL9, SERBP1, NAP1L4, SMAD4, GSN, PPP1R9A, FN1, TNS3, LAS1L, TPT1-AS1, EIF4B, CCN2, PELI1, GSE1,
TNFRSF10B, ABCA11P, ZFAND1, ANAPC16, FAM171A1, NKD1, TFRC, SNX6, JAG1, SSR1, NKTR, ZRANB2, CREB3L2, MAP4K4, ERO1A, SERPINF2, DYNLL2, SNHG29, PTBP2, RBPJ, PPIF, HMGCR, STAT6, TMEM123, CREBZF,
TUBB, F5, FAT1, HNRNPC, PLOD2, GARS1-DT, IGF2BP3, ENOSF1, RAB11A, EWSR1, CMIP, CDC34, ARF4, BIRC6, CTIF, MTX2, FBRSL1, CTSB, SMAD7, KDELR2, CTNND1, TSPAN9, PFKFB4, PTPRN2, ITPR2,
IDH1, MLLT6, MT2A, BAIAP2, STRN3, SLC2A3, USP7, KIAA2013, UBR2, VAPA, ACTB, ARCN1, MAL2, VASP, SEPTIN9, SNHG3, EIF4G1, SLC35B2, DSG2, CCDC9, LRRFIP1, ARLN, LUC7L2, PTP4A1, NID1,
DPH7, ATAD2B, NDRG1, LRPPRC, PLXNB1, SNX1, CERS2, PRPF40A, ATIC, PARN, PNPLA3, RAD23B, FGFR4, CSNK1D, HSP90AB1, PAPOLA, SNHG8, DEK, BNIP3L, TSPAN4, TOMM20, TIMM23B-AGAP6, PSME1, MAN2A1, ABCC2,
MAP2K3, PAPSS1, SUB1, ZNF331, SEMA4C, LINC00106, CALU, SENP3-EIF4A1, RPL23, NABP1, TAF7, NFIA, MRPL52, CAMK2N1, ROBO1, NFAT5, BABAM2, IL17RB, SERINC3, SHANK3, FGFR3, MARCKSL1, PFKL, MAML2, PSAP,
ITM2B, MARCHF7, B3GNT2, NEAT1, SNX5, HSBP1, CYTH2, DOT1L, FMC1-LUC7L2, NUCKS1, SETD2, ARHGEF12, H1-0, MOB1A, NET1, GMDS, LMNB1, SH3D19, YWHAG, SNHG1, METTL17, ZNF37BP, PFN1, CCDC162P, NUTF2,
PRP4K, ZIM2, TM9SF3, ZNF652, RPN1, RBM25, RPS13, WDR27, PCM1, GNB1, IGF2BP1, VGLL4, MSI2, RHOF, TXNIP, ATXN2L, ALKBH5, ARL5B, LDLRAD4, GNL3, DLK1, DAGLB, NCOA3, CLDN1, IGF2,
UBAC2, MREG, CDC27, MIR17HG, NIT2, GFPT1, TNRC6A, UGDH, DDX6, FTX, CHD2, MSMO1, PPIA, EEF1A1, PRCP, ARPP19, RELN, TMED2, LTB4R, ANXA5, ROCK2, ZNF518A, MIR558, NPEPL1, VPS25,
RABGAP1, LINC01250, TARDBP, KATNBL1, PHF2, RPL7, ERP29, CNOT6L, NDFIP1, PPP1R10, SCD, PEBP1, ASMER1, TTC3, BAG6, MRPS18A, KPNA6, SRSF7, DDX47, MAP2K1, ITCH, LRBA, RBM6, SFPQ, C4BPB,
SPTBN1, SRSF1, ETFA, ERMP1, SLC7A2, KRIT1, RBP4, TMED10, PTGES3, RPTOR, DHX8, PDLIM5, MORF4L2, FBXW11, NPTN, SLC44A1, TFB1M, ZBED6, SIRAL2, PRORP, CHASERR, RPL12, PIK3C2A, CALCRL-AS1, CCNY,
SDC1, CTDSP1, ARID3A, PHAF1, YEATS2, BHLHE40, MAGI1-IT1, SNHG14
